Organism: Mus musculus
Source: MSigDB 2026.2.Mm, GO molecular function

Members (31):
- Adcy1 (adenylate cyclase 1)
- Adcy10 (adenylate cyclase 10)
- Adcy2 (adenylate cyclase 2)
- Adcy3 (adenylate cyclase 3)
- Adcy4 (adenylate cyclase 4)
- Adcy5 (adenylate cyclase 5)
- Adcy6 (adenylate cyclase 6)
- Adcy7 (adenylate cyclase 7)
- Adcy8 (adenylate cyclase 8)
- Adcy9 (adenylate cyclase 9)
- Cd38 (CD38 antigen)
- Ear14 (eosinophil-associated, ribonuclease A family, member 14)
- Gucy1a1 (guanylate cyclase 1, soluble, alpha 1)
- Gucy1a2 (guanylate cyclase 1, soluble, alpha 2)
- Gucy1b1 (guanylate cyclase 1, soluble, beta 1)
- Gucy1b2 (guanylate cyclase 1, soluble, beta 2)
- Gucy2c (guanylate cyclase 2c)
- Gucy2d (guanylate cyclase 2d)
- Gucy2e (guanylate cyclase 2e)
- Gucy2f (guanylate cyclase 2f)
- Gucy2g (guanylate cyclase 2g)
- Mocs1 (molybdenum cofactor synthesis 1)
- Npr1 (natriuretic peptide receptor 1)
- Npr2 (natriuretic peptide receptor 2)
- Rnase1 (ribonuclease, RNase A family, 1 (pancreatic))
- Rnase2b (ribonuclease, RNase A family, 2B (liver, eosinophil-derived neurotoxin))
- Rnaset2a (ribonuclease T2A)
- Rnaset2b (ribonuclease T2B)
- Tkfc (triokinase, FMN cyclase)
- Tsen2 (tRNA splicing endonuclease subunit 2)
- Tsen34 (tRNA splicing endonuclease subunit 34)

Gene set: GOMF_PHOSPHORUS_OXYGEN_LYASE_ACTIVITY
phosphorus-oxygen lyase activity
Exact source: GO:0016849
